Organism: Mus musculus
Source: UniBind robust binding sites (part 5 of 9)
Method: ChIP-seq peaks with a well-placed motif match, within 1000 bases of a transcription start site; from most of the collection's experiments

Genes with a site, most supported first, continued:
ENSMUSG00000114923, Trip13, Brd9, Scamp1, Wdr41, Ppwd1, Cenpk, ENSMUSG00000114422, Kif2a, ENSMUSG00000097148, Anxa7, Camk2g, Rps24, Gm26660, Tasor, Nek4, Fbxo34, ENSMUSG00000021846, Hnrnpc, Ngdn, Mdp1, Xpo4, ENSMUSG00000090881, Scara5, Trim35,
1700001G11Rik, Dpysl2, Fhip2b, Rb1, Rubcnl, Diaph3, Spry2, Dzip1, Mbnl2, Ipo5, Dab2, Nipbl, C1qtnf3, ENSMUSG00000115161, Osr2, ENSMUSG00000115249, Utp23, Colec10, Derl1, Sack1a, Nsmce2, ENSMUSG00000116498, Myc, ENSMUSG00000099295, Peg13,
Jrk, Puf60, Smpd5, Hsf1, Bop1, Gm49540, Apol9a, Apol9b, Txn2, H1f0, Gm49544, Tnrc6b, Ccdc134, Naga, ENSMUSG00000075517, Cyp2d41-ps, ENSMUSG00000098695, Atxn10, Mirlet7b, Gtse1, Rabl2, Gm49173, Amigo2, Adcy6, Tuba1b,
Gm18890, Krt4, Gm16861, Sec14l5, ENSMUSG00000087168, Snn, Parn, Cep20, Pkp2, Lztr1, Smpd4, Hira, Mrpl40, Ap2m1, Fam131a, Vps8, Dlg1, Ncbp2, Ncbp2as2, Umps, 1700119H24Rik, Zbtb20, Alcam, Arl13b, ENSMUSG00000083226,
Gm49727, ENSMUSG00000097139, Vps26c, Fam3b, A630089N07Rik, Igf2r, ENSMUSG00000089525, Mrpl18, Tcp1, Zfp960, Lix1, Pdpk1, Rab26os, Rab26, ENSMUSG00000117423, Cramp1, Chtf18, Rpusd1, Antkmt, Neurl1b, Bak1, Gm49773, Nudt3, ENSMUSG00000086485, Anks1,
Brd4, Gm26549, Slc39a7, Rxrb, Gm50336, Pbx2, Vars1, H2-Q7, Abcf1, Mymx, Mrpl14, Tmem63b, Polh, Xpo5, Zfp318, Taf8, Tomm6, Tomm6os, Zfp959, Tnfaip8l1, Uhrf1, Rfx2, Gtf2f1, ENSMUSG00000109739, Lrrc30,
Dlgap1, ENSMUSG00000097154, Spdya, Ehd3, Cdc42ep3, Arhgef33, Gm10190, Dync2li1, Gm49969, ENSMUSG00000117414, Bambi, ENSMUSG00000086287, Galnt1, Ercc3, Epb41l4a, Fam13b, ENSMUSG00000117727, Gm41693, Zmat2, Taf7, ENSMUSG00000089983, Gm8302, Lars1, Fem1c, Gm4221,
Marchf3, ENSMUSG00000097324, Pcyox1l, Chmp1b, Gm50169, Impa2, Ska1, BC031181, Gm50313, F830208F22Rik, Rttn, Mir6359, Gm16312, Rbm4, Actn3, Yif1a, Frmd8, Men1, Nudt22, Trpt1, Gm25855, Gm25894, ENSMUSG00000108414, Zbtb3, Tle4,
Apba1, Gm50308, Pabir1, Jak2, Stambpl1, Zfp518a, Mir8092, Pik3ap1, Frat2, Zdhhc16, Exosc1, Cwf19l1, Gm50323, Gm50196, Wbp1l, 4930449E18Rik, Trub1, Mir3086, Shtn1, Sephs1, Itih5, ENSMUSG00000065798, ENSMUSG00000086779, Sec16a, Rexo4,
Sardh, ENSMUSG00000083115, 6530402F18Rik, Pkn3, Dpm2, ENSMUSG00000085087, Rabepk, Rpl35, Arpc5l, Zeb2, Epc2, Cytip, Marchf7, Itgb6, Dpp4, Ifih1, Gm38377, Mir10b, Gm28230, Hoxd4, Rbm45, Dnajc10, ENSMUSG00000082494, Zdhhc5, Hsd17b12,
Trim44, Cd44, ENSMUSG00000076234, Gm13875, Cd59b, Lpcat4, Cdin1, Gm13977, Chst14, Snap23, Trp53bp1, Mfap1b, Shc4, Fahd2a, Tmx4, ENSMUSG00000086450, A930019D19Rik, Tpx2, Ttll9, Pdrg1, Trpc4ap, Cep250, Nfs1, Romo1, Gm14221,
Ywhab, Sulf2, Ddx27, Pard6b, Rae1, Vapb, Zfp971, Ogfr, Zfand1, Lrrcc1, Ca2, Gm17935, Gpr160, Ccna2, Cog6, Lhfpl6, Gm42901, Gm26850, ENSMUSG00000103513, Trim59, Gm17214, Gask1b, Pdgfc, Fbxw7, Lrba,
Cd1d1, Fdps, Jtb, Tdrkh, ENSMUSG00000097515, Gm42463, Golph3l, Gm42671, Rprd2, Mtmr11, Gm38227, ENSMUSG00000064796, Terc, Rbm8a, 6330549D23Rik, Notch2, Sike1, Trim33, Dclre1b, Ap4b1, Gm43064, Lrif1, Gnai3, Gm12523, Taf13,
Eeig2, Dbt, Snx7, Gm42928, Pde5a, Mettl14, Cenpe, 4930555A03Rik, Ubxn2b, Nsmaf, Gm11801, Virma, Rad54b, Tmem67, ENSMUSG00000046219, Gm11906, Pm20d2, Mob3b, Rigi, Nfx1, Npr2, Gm12678, Mexis, Elp1, Abitram,
Inip, ENSMUSG00000094948, Slc31a2, Akna, Megf9, Hacd4, Cyp2j5, Patj, Gm12718, Fyb2, ENSMUSG00000082768, Yipf1, Osbpl9, Gm24045, Rad54l, Ipp, Ipo13, Ptprf, Ebna1bp2, Cfap57, Mycl, Ndufs5, Gm12915, Dnali1, Gm12946,
Gm25323, Sfpq, Zmym6, Zscan20, Khdrbs1, Pum1, Atp5if1, Tent5b, Hmgn2, Crybg2, Srrm1, Gm12991, Srsf10, C1qc, Ddost, 4930455G09Rik, Aadacl4, Mad2l2, Arhgef16, Cdk11b, Gm16023, Dvl1, AW011738, Noc2l, Dmtf1,
Psmc2, Dnajc2, Slc30a3, ENSMUSG00000101678, Gtf3c2, Poln, Haus3, Rab28, Gm42966, Med28, Pi4k2b, Pgm2, Gm42725, Exoc1, Gm9958, Rassf6, Btc, Cdkl2, Gm43592, Dr1, Gm42778, Gm43246, ENSMUSG00000106191, Gm43094, Foxn4,
Myo1h, ENSMUSG00000086945, Srrm4, ENSMUSG00000086047, Rbm19, Gm10064, Gm42907, Rilpl1, Gm43034, Mmp17, Sumf2, Asl, Limk1, Pom121, Zscan21, Cnpy4, Taf6, Trappc14, 6330418K02Rik, 6330403L08Rik, C130050O18Rik, Chlsn, ENSMUSG00000090981, Rbak, Rac1,
Zkscan14, ENSMUSG00000104845, ENSMUSG00000106899, B3glct, ENSMUSG00000106692, Gm44250, Hilpda, Ahcyl2, Klhdc10, Gm13844, Stra8, Zc3hav1l, 1700025N23Rik, Parp12, 4930599N23Rik, Slc37a3, Tcaf1, Zfp786, Zfp956, Krabd3, AI854703, Gimap8, Gimap9, Hnrnpa2b1, Creb5,
Gm24230, 0610030E20Rik, Gcfc2, Zfp638, ENSMUSG00000040078, C87436, Aplf, E230015B07Rik, Kbtbd12, Gm44207, Zxdc, Gm44105, Mrps25, Uba3, Ppp4r2, Bhlhe40, ENSMUSG00000108096, Ptms, Olr1, Apold1, Ddx47, Slco1a4, Slco1a1, Stk38l, Tfpt,
Prpf31, Hspbp1, Zfp110, C5ar2, Bbc3, Arhgap35, Sympk, Foxa3, Rps19, Erf, Rab4b, Zfp60, Zfp780b, Timm50, Rps16, Gm26920, Zfp566, Zfp382, Tbcb, Polr2i, Uba2, Pop4, Gm28453, Klk10, Klk1b4,
Cpt1c, ENSMUSG00000110350, Hps5, E030018B13Rik, ENSMUSG00000108620, 4833412C05Rik, Gm36633, Iqgap1, Cpeb1, Cfap161, Gm39043, Ankrd42, Gm37008, Lrrc32, Dgat2, Folr1, Gm45667, Dennd2b, Tead1, Rassf10, Plk1, ENSMUSG00000086942, Pagr1a, Pagr1b, Bckdk,
ENSMUSG00000109104, Lhpp, Eef1akmt2, Abraxas2, Mgmt, Gm45613, Scgb1c1, C330022C24Rik, Ifitm6, Tmem80, R74862, Ppfia1, Ccl25, Arglu1, Mir7654, Tnfsf13b, Irs2, Vps36, Ank1, Gins4, Plekha2, ENSMUSG00000110148, Star, 1700047A11Rik, 2310008N11Rik,
Rab11fip1, Dusp4, ENSMUSG00000054247, Gm35520, Gm45576, Ints10, Lpl, Cope, Ddx49, ENSMUSG00000110052, Rex1bd, Gm45546, Iqcn, Pik3r2, ENSMUSG00000100691, Ushbp1, Ano8, Hmgxb4, Mcm5, Samd1, Il27ra, Mri1, Wdr83, Wdr83os, Gm45643,
Nae1, Ces3a, Ces4a, Ripor1, Agrp, Nutf2, ENSMUSG00000110586, Psmb10, Nfatc3, Esrp2, 1810019D21Rik, Psmd7, Glg1, Mlkl, Usp10, Acsf3, Gm39271, 2310022B05Rik, ENSMUSG00000111061, Cwc15, Kdm4d, Zfp26, Fbxl12os, Gm48069, Olfm2,
Pde4a, Dnm2, Mir7083, Swsap1, Matcap2, Rpusd4, Sir2l1, ENSMUSG00000066771, Ddx25, Sorl1, Gm47205, Phldb1, Ube4a, Alg9, Psma4, AY074887, ENSMUSG00000074284, Man2c1, Man2c1os, Cd276, Adpgk, Hexa, Aagab, Iqch, Csnk1g1,
Snx1, Aph1c, Gm28731, Gclc, Atr, 1700065D16Rik, Xrn1, Mrps22, Ryk, 6430571L13Rik, Sema3f, Plxnb1, Gm42470, Glb1, Tmppe, Xirp1, Rpsa, Mobp, Tmem42, Gm9856, Gm49323, 2010315B03Rik, Gripap1, Cask, Uba1,
Mir5617, Rpl39, Stag2, Gpc4, Pls3, Amer1, Zc4h2, Zmym3, Nono, Gm19200, Tceal8, BC065397, Nxt2, Rtl9, A230072E10Rik, Gm4997, Acot9, Prdx4, Eif1ax, Sh3kbp1, Tcea1, Alkal1, ENSMUSG00000097797, Fam168b, Gm37335,
Cnnm4, ENSMUSG00000086064, ENSMUSG00000102471, Ercc5, Klf7, Rpe, Gm16076, Tmem169, Pecr, Speg, Stk11ip, Gm28942, Espnl, Rnpepl1, 5033417F24Rik, Gm29454, Cfap221, Gm8451, Rab3gap1, AA986860, Rab29, Chi3l1, Klhl12, Gm37935, Rnpep,
ENSMUSG00000097448, Rgs8, Qsox1, Cacybp, 4933417C20Rik, Dnm3os, Prrx1, Gm18407, Nuf2, Mpz, Sdhc, ENSMUSG00000073486, Gm38169, Lin9, Pycr2, Nvl, Cnih4, Susd4, Aida, Brox, Mtarc2, Esrrg, Ptpn14, Prox1, Prox1os,
Angel2, ENSMUSG00000094131, Gm37691, Mir29c, Cr1l, Cnksr3, Phactr2, Adat2, Pex3, Gm47710, ENSMUSG00000110938, ENSMUSG00000112397, Taar1, Stx7, Lama4, Gm31992, Pdss2, Mir1929, Hsf2, 4930467K11Rik, Rpl27a-ps1, Gm48074, Dna2, Gm16143, Gm49454,
Adora2a, Snrpd3, Col6a2, ENSMUSG00000111897, Tcf3, Adat3, Scamp4, Mfsd12, Tektip1, Gna11, AU041133, Aldh1l2, Prdm4, ENSMUSG00000098662, Cfap54, Gm32468, Gm17745, Mir7688, Gm48868, Nudt4, Poc1b, Acss3, Gm48851, Tbc1d30, Gm48878,
Mirlet7i, ENSMUSG00000112237, Gm47837, Gm47972, F420014N23Rik, Lrp1, Cdk2, Ormdl2, Sarnp, Dusp18, Castor1, Nudcd3, A730071L15Rik, ENSMUSG00000086839, Purb, Fbxo48, Eldr, Plek, Cct4, Ccnjl, Gfpt2, Gm12195, Ltc4s, Cby3, Carinh,
2310033P09Rik, Rasd1, Elac2, Map2k4, Gm12304, Ntn1, Pfas, Snord118, Nlgn2, Eif5a, Slc16a11, Zfp3, Smg6, Ywhae, Nxn, Cpd, Blmh, Gm45027, Spag5, Crlf3, Rad51c, Tex14, ENSMUSG00000098943, ENSMUSG00000105025, Dgke,
Spag9, ENSMUSG00000089404, Dlx4, Abi3, ENSMUSG00000085586, ENSMUSG00000093004, Stard3, 1700003D09Rik, Ormdl3, Wipf2, Krtap16-1, ENSMUSG00000087265, Klhl11, Kat2a, Rab5c, Adam11, Gjc1, Kif18b, Arf2, ENSMUSG00000088259, Taco1, ENSMUSG00000085255, Gh, Pecam1, Smurf2,
Prkar1a, Abca5, Btf3-ps13, Cd300lb, Nherf1, Jpt1, Recql5, Sap30bp, Exoc7, Rhbdf2, Socs3, Eif4a3, Gm11792, Cybc1, Ubxn2a, Gm48532, ENSMUSG00000111889, Ntsr2, Rnf144a, Mir6538, 5430401H09Rik, Gm33308, Etv1, Ap4s1, Gm47545,
Sos2, Gm39473, Zbtb25, Zfyve26, Gm47765, Gm29361, Bbof1, Rnf113a2, Kcnk13, Gm10433, Trip11, ENSMUSG00000093579, ENSMUSG00000113088, Btbd6, Dync2i1, Itgb8, Asb13, Gm28155, Gm8784, B230303A05Rik, Pgbd1, ENSMUSG00000085788, H2bc12, H2ac12, H4c3,
Carmil1, Gm47730, ENSMUSG00000098481, Gfod1, Gm34466, ENSMUSG00000114681, ENSMUSG00000095214, Ptpdc1, Susd3, Fgd3, Bicd2, Iars1, Nxnl2, Secisbp2, Sptlc1, Hk3, Gm48441, Gm48500, Prxl2c, Zfp369, Zfp708, ENSMUSG00000044081, Zfp65, Clptm1l, Exoc3,
Rfesd, ENSMUSG00000089940, Rps23, Msh3, Dhfr, Cmya5, Jmy, ENSMUSG00000084423, F2r, AI197445, Depdc1b, ENSMUSG00000090358, Gm30108, Samd8, ENSMUSG00000104183, Pde12, ENSMUSG00000096052, Mir7672, Erc2, Capn7, Tmem273, ENSMUSG00000115745, ENSMUSG00000114977, 4930572G02Rik, Ap5m1,
Exoc5, Osgep, Apex1, Tmem253, Mettl3, Mrpl52, ENSMUSG00000100162, Sap18, Mir3077, Trim13, Dleu7, Mtmr9, Extl3, Mir6950, Ppp3cc, Zc3h13, Obi1, Rida, Pop1, Sqle, Lratd2, ENSMUSG00000091412, ENSMUSG00000099958, Gm28976, Lynx1,
ENSMUSG00000100287, Ly6c2, Eef1d, Gfus, Grina, Apol6, ENSMUSG00000097085, Apobec3, Cbx7, Sgsm3, ENSMUSG00000080527, Snu13, Cyp2d11, ENSMUSG00000098677, Fbln1, Mapk11, ENSMUSG00000116237, ENSMUSG00000092978, Arid2, Rpap3, Endou, Fmnl3, Racgap1, Cers5, Gm49499,
Espl1, Gm49479, Tarbp2, Gm15835, Nagpa, ENSMUSG00000076258, Pdxdc1, Ypel1, Ccdc74a, Abcc5, Ephb3, Masp1, Atp13a3, Gm49757, Gm49756, ENSMUSG00000116946, Pak2, Iqcb1, Igsf11, Phldb2, Nxpe3, Chmp2b, Gm21816, Gm49226, ENSMUSG00000055972,
Tmem50b, Donson, Gm10785, Ripply3, Dyrk1a, Get1, Tmprss2, C2cd2, Tiam2, Ezr, Rnaset2a, Gm49673, Gm24794, Thbs2, Tbp, Rgmb, Zfp52, Zfp946, 9530082P21Rik, Traf7, Pigq, ENSMUSG00000094969, Tcp11, Gm50238, ENSMUSG00000067575,
Tbc1d22b, Tmem217, Gm28052, Tuba-rs1, Gm50102, Pknox1, Ephx3, Cyp4f41-ps, Zfp472, Adamts10, Nelfe, Skic2, Ddah2, H2-Q1, H2-Q2, H2-Q4, ENSMUSG00000079505, H2-Q6, H2-Q10, Mrps18b, Ppp1r10, H2-T22, Gm6034, 4930542M03Rik, Mrps18a,
Gm50461, Rab5a, Ankrd12, Memo1, Cebpz, Ndufaf7, Gm17315, Cyp1b1, Hnrnpll, Thada, Slc3a1, Msh6, Map3k8, 4833419F23Rik, Gm50096, Gm50065, ENSMUSG00000063087, Mir1893, Gm28529, Wac, ENSMUSG00000117641, Usp14, Snrpd1, Taf4b, Kctd1,
Reep5, Kdm3b, Spata24, Gm50318, Pura, Rell2, Dcp2, Trim36, ENSMUSG00000103616, Cdo1, Snx2, Smim3, Tcof1, Me2, Dym, Zbtb7c, Hdhd2, Nfatc1, Gm7798, Brms1, ENSMUSG00000117959, Capn1, Hnrnpul2, AW112010, Klf9,
Cd274, Fra10ac1, Cyp2c50, Pdlim1, Zfyve27, Hps1, Gm16244, Gm50194, Scd4, Gm29594, Poll, Dpcd, Taf5, Gm50402, Gm50187, Gm50285, Suv39h2, Prkcq, ENSMUSG00000102329, Tor4a, Entpd2, Ralgds, Gtf3c5, Cstad, Gm13441,
Cdk9, Mir2861, Mir3960, Rnd3, Rif1, Gm13559, Gm37964, Slc25a12, ENSMUSG00000052371, Fkbp7, Zfp385b, Cwc22, Ctnnd1, Med19, Tmx2, Gm28635, Zfp408, Large2, Gm13905, Fjx1, Gm13878, Qser1, Dnajc24, ENSMUSG00000074981, Katnbl1,
Inafm2, Chac1, Nusap1, Oip5, Vps39, ENSMUSG00000105465, Hypk, Wdr76, Eid1, Anapc1, Ckap2l, Gm14023, Slc4a11, AU019990, Gm11673, Nanp, Itch, Ncoa6, Norad, Rpn2, Mroh8, Blcap, Gm25129, Zfp663, Gm14267,
Kcnb1, 1110018N20Rik, Gm11475, Pkia, Hps3, Tnfsf10, Gm2979, Prkci, Atp11b, Exosc9, Bbs7, ENSMUSG00000102715, Gm43376, Gm37488, Gmps, Tiparp, Gm50014, Bche, Ppid, ENSMUSG00000087902, Dclk2, Gm37855, Mrpl24, Ttc24, Khdc4,
Rit1, Clk2, Gm22642, Selenbp2, Cdc42se1, Mllt11, Txnip, Gm42938, Gm42941, Lrig2, ENSMUSG00000105659, Prok1, ENSMUSG00000049231, Cyb561d1, Palmd, Gm42664, Usp53, Mcub, Sec24b, ENSMUSG00000106069, Odf2l, 2410004B18Rik, Ctbs, Msh4, Ripk2,
Parail, Tstd3, Aqp7, Dctn3, ENSMUSG00000085351, Aldh1b1, Anks6, Fsd1l, Cntln, Mllt3, Gm12631, ENSMUSG00000094498, Gm13283, Cdkn2a, Jun, Cyp2j9, Gm12852, Dock7, Itgb3bp, Dnai4, Echdc2, Atpaf1, Tmem69, Dph2, Ccdc30,
Foxo6, Adprs, Phc2, Zfp362, Yars1, S100pbp, Zbtb8os, Fabp3, ENSMUSG00000073752, Gpn2, Sh3bgrl3, Cnksr1, Maco1, Rnf186, Mrto4, Emc1, Arhgef10l, ENSMUSG00000103366, Plod1, Dffa, Cenps, Gm13067, Rere, Nol9, Tas1r1,
Wrap73, Vwa1, Smarcd3, Emilin1, Mpv17, ENSMUSG00000106950, Zfp512, Htt, Ablim2, Man2b2, Msx1, Wdr1, ENSMUSG00000077696, Tbc1d19, Gm17977, Pgcka1, Wdr19, Lias, Rpl9, Nsun7, Commd8, Nipal1, Gm43717, Usp46, Gm34648,
Igfbp7, Cenpc1, G3bp2, Ccdc158, Vamp9, Ptpn13, ENSMUSG00000097877, ENSMUSG00000085771, Glmn, Rpap2, Chfr, Ulk1, Tfip11, Pop5, Cox6a1, ENSMUSG00000107288, Rab35, 1110006O24Rik, Gm3786, Bcl7a, ENSMUSG00000087336, Rilpl2, ENSMUSG00000086916, Crcp, Castor2,
Mir7034, ENSMUSG00000085026, ENSMUSG00000106237, Pcolce, Ccz1, Lmtk2, ENSMUSG00000098039, ENSMUSG00000104895, Rpl21, Gm15411, Cav2, Grm8, Impdh1, Ube2h, 1700095J07Rik, 1700012C14Rik, ENSMUSG00000060411, Kdm7a, Gm49041, Gm26008, Gm44284, Avl9, Smarcad1, Vamp8, Tcf7l1,
Dnah6, Aup1, Htra2, Tlx2, Exoc6b, Gm28719, Gfpt1, ENSMUSG00000108784, Slc25a26, Gm44107, ENSMUSG00000100219, Lmcd1, Il17rc, Brk1, Mkrn2, Zfp248, Wnk1, Gm18840, Mir141, Gm29008, Eno2, Lpar5, Mrpl51, Ncapd2, Mir3098,
Tapbpl, ENSMUSG00000037827, Gm44182, Borcs5, ENSMUSG00000080921, Slco1a8, Cnot3, ENSMUSG00000085039, Brsk1, Zfp579, Zfp329, Ube2m, Obox4-ps1, Irf2bp1, Meiosin, ENSMUSG00000089636, ENSMUSG00000108854, Ppp1r13l, Trappc6a, Bloc1s3, Zfp235, Megf8, Sertad1, Fbl, ENSMUSG00000109015,
Eid2b, ENSMUSG00000077711, Zfp14, Zfp976, Josd2, Nosip, Prrg2, Pih1d1, Aldh16a1, Bcat2, Nomo1, Saa1, Gm10974, Lrrk1, A730056A06Rik, Isg20, Mesp2, Man2a2, Wdr73, Gm44860, ENSMUSG00000065875, ENSMUSG00000082210, Cavin3, Smpd1, Gm24888,
ENSMUSG00000105232, Tmc7, Acsm2, Gm45792, ENSMUSG00000109404, Crym, Igsf6, Cog7, Gm44987, Ppp4c, Armc5, Gm10584, ENSMUSG00000050066, Cfap46, Or12j4, Deaf1, Efnb2, ENSMUSG00000040467, Tubgcp3, 4931415C17Rik, Champ1, Gm21769, Nek3, Tpte, Smim19,
Slc20a2, Polb, Ikbkb, Ido1, Pofut3, Cldn23, Sh3rf1, Nat1, Zfp964, Ell, Rab3a, Ifi30, Kcnn1, Sin3b, Hmox1, Dcaf15, Junb, Cnep1r1, Rpgrip1l, Fto, Nudt21, Ogfod1, Bbs2, Cklf, Cenpt,
Slc12a4, ENSMUSG00000102271, Zfp612, Mtss2, Ddx19a, Wdr59, 1700030J22Rik, Bco1, Gm45747, ENSMUSG00000080549, Cyba, Cdt1, Fanca, Sprtn, Irf2bp2, Gm11168, Gm10717, Dcun1d5, Med17, Gm47079, ENSMUSG00000097701, Pate1, Robo4, Zfp202, ENSMUSG00000111504,
Gm48736, Rnf26, Gm26737, Gm49380, Ddx6, Gm20612, Fdxacb1, Cfap68, Gm25558, Rdx, Slc35f2, Tnfaip8l3, Dnaja4, Lingo1, Insyn1, ENSMUSG00000103486, Snapc5, ENSMUSG00000095892, Fbxl22, Gm17098, ENSMUSG00000089450, Gm47233, Zfp280d, Gm27253, Gm27255,
Pigb, Pigbos1, ENSMUSG00000099094, Gsta13, Sh3bgrl2, ENSMUSG00000085541, Mras, ENSMUSG00000099773, Gm37563, Twf2, Gpx1, Qars1, Tmem89, 4930520O04Rik, Gm23889, Myd88, Gm47092, Snrk, 1110059G10Rik, Kif15, Praf2, Xk, Maoa, Gm14636, Ndufb11,
Rbm10, Elk1, Lonrf3, Utp14a, Pabir2, Cetn2, Nsdhl, Emd, Gspt2, ENSMUSG00000082383, Amot, Shroom2, Syap1, Ca5b, Eif2s3y, Cops5, Eloc, D030040B21Rik, Phf3, ENSMUSG00000102093, Bag2, Zfp451, Plekhb2, ENSMUSG00000102762, Lipt1,
Gm8307, Osgepl1, Gtf3c3, Mars2, Spats2l, Fzd7, Gm26813, Sumo1, Bmpr2, Atic, Catip, Rnf25, Stk36, Slc23a3, Rhbdd1, Atg16l1, Gm36970, Gm28199, Gm19085, Gm29101, Otos, Bok, Tsn, Nifk, Nckap5,
Gm28856, Gm37954, Ppfia4, ENSMUSG00000097988, Gm37045, Aspm, Shcbp1l, ENSMUSG00000049881, Rasal2, Gm37731, Gm22357, Gm22489, Mettl13, Scyl3, Gm26685, ENSMUSG00000099119, Pea15a, Cfap45, Gm37069, Tlr5, Hlx, Tatdn3, Nsl1, Gm37168, ENSMUSG00000097416,
Traf5, Gm26879, Gm37334, Fbxo5, Gm26674, ENSMUSG00000112146, Epm2a, Aig1, Eya4, Enpp3, Ptprk, Rnf217, Tspyl1, Hdac2, ENSMUSG00000097742, Serinc1, Septin10, Sowahc, Gm36750, Gm47595, Hk1, Hk1os, Ddx21, Gm47257, Gm25862,
Gm47946, Ggt5, Susd2, Prmt2, Slx9, Gm49325, Ube2g2, Pwp2, 2610008E11Rik, Gm48495, ENSMUSG00000095615, Mrpl54, Pip5k1c, ENSMUSG00000090230, Gm47697, Tle2, Gm15917, Rtcb, 1700113H08Rik, Gm30073, Dram1, ENSMUSG00000111104, Gm29684, Zdhhc17, Slc35e3,
ENSMUSG00000111926, Kics2, Avpr1a, Mon2, Lrig3, Dctn2, Gli1, ENSMUSG00000112446, Stat2, Rps26, Eif4enif1, 4921536K21Rik, Slc35e4, Gm11955, Sf3a1, Ccdc157, Mtmr3, Gm25142, Mrps24, Cnrip1, Ppp3r1, Mir6372, ENSMUSG00000087474, Cpeb4, 4930524B15Rik,
Mpg, Ubtd2, Fbxw11, Npm1, Wwc1, Ttc1, Rack1, Gm26542, Zfp879, Zfp454, Irgm2, ENSMUSG00000072847, Ccdc42, ENSMUSG00000072809, Gm12306, Kcnab3os, Cd68, Tmem256, Mink1, Spag7, Inca1, Slc13a5, ENSMUSG00000086951, ENSMUSG00000105756, Tax1bp3,
Gm28180, ENSMUSG00000109715, Inpp5k, Abr, Flot2, Bltp2, Suz12, Adap2os, Rnf135, Psmd11, Cdk5r1, Ccl12, Rad51d, Nle1, Ccl6, Srsf1, Gm11508, 4930556N13Rik, Gm11496, Dlx4os, Snf8, Gm11532, Gm12352, Krt33a, Fkbp10,
ENSMUSG00000065820, Asb16, Fzd2, Mettl2, Map3k3, Polg2, ENSMUSG00000099125, Prkca, Map2k6, Kcnj16, Rpl38, Cd300a, Wbp2, Rnf157, Gm11724, 0610009L18Rik, Actg1, Oxld1, Ccdc137, Pycr1, Wdr45b, Rab40b, Gm48898, ENSMUSG00000103287, Platr19,
E2f6, Gm22748, Gm17746, Fam110c, Zfp277, Baz1a, Gm527, Gm47870, Klhdc1, Tmx1, Dact1, Lrrc9, Gm48653, Gm33929, Gm47689, Ppp2r5e, Sgpp1, Vti1b, ENSMUSG00000112545, ENSMUSG00000044062, Plekhd1, Gm47943, Dnal1, Rps6kl1, Ism2,
Gm40893, ENSMUSG00000093356, Serpina3a, Bdkrb2, Ak7, ENSMUSG00000112940, Gm34785, Pacs2, Ncapg2, D430020J02Rik, Cdca7l, Akr1e1, ENSMUSG00000094772, Heatr1, ENSMUSG00000097806, Rala, ENSMUSG00000113528, Stard3nl, Gm42683, Zkscan4, H3c11, H2bc22, H2ac22, ENSMUSG00000106281, Zfp184,
Gm11280, H4c2, ENSMUSG00000075029, Slc17a4, Gm11341, Nrsn1, Foxc1, Gm40909, Gm47061, Phactr1, Gm36346, Zfp169, ENSMUSG00000053181, Spata31e1, Gm48052, B4galt7, Gkap1, Qng1, Golm1, Gas1, Gm40983, Zfp58, Zfp87, Gm26965, Zfp738,
ENSMUSG00000113790, Med10, Lpcat1, Gm46430, Nr2f1os, Vcan, Zcchc9, Lhfpl2, Iqgap2, Gcnt4, Fam169a, Gm24261, Paip1, ENSMUSG00000091563, Cep15, Gm49355, ENSMUSG00000099966, Myoz1, Plau, ENSMUSG00000114875, Gm23502, Gm47920, Mir3075, Prkcd, Gm49189,
Traj12, Prmt5, Gm49130, Zfhx2, Fitm1, Gm15932, Rec8, Dhrs1, Nop9, ENSMUSG00000114316, Bmp1, Slc25a30, Ednrb, Gpc6, Fbxo4, Osmr, Cplane1, Gm49240, Myo10, Gm22353, Mir6951, ENSMUSG00000097232, Eif3e, Emc2, Gm10373,
Slc45a4, Ptp4a3, Lrrc14, Recql4, ENSMUSG00000099059, Sh3bp1, Gm49510, ENSMUSG00000092494, Snord83b, Gm24204, Gm49502, Gm20324, ENSMUSG00000116041, Mapk12, Lrrk2, Twf1, Tmem106c, Drc2, Bcdin3d, Gpd1, Smagp, Slc4a8, Acvr1b, Smim41, Hoxc10,
Pde1b, ENSMUSG00000084304, Nudt16l1, Ube2v2, ENSMUSG00000089861, Ccdc116, ENSMUSG00000087556, Klhl6, Bcl6, Gm37419, Gm49645, Fam43a, Sec22a, B4galt4, Rmp64, Ccdc80, ENSMUSG00000022639, Gm49701, ENSMUSG00000098604, Mir802, Psmg1, Igsf5, Gm49948, Ripk4, Tmem242,
3300005D01Rik, Dynlt1b, Rnaset2b, Gm49721, Agpat4, Gm24867, Zfp995, Zfp994, Casp16, Pkd1, Tekt4, Pgap6, Axin1, ENSMUSG00000118107, Gm50295, Rps10, ENSMUSG00000002250, Rpl10a, Gm49889, ENSMUSG00000097714, Slc26a8, ENSMUSG00000117050, ENSMUSG00000093323, Zfp81, ENSMUSG00000092512,
Gm20427, C2, Gm20547, Neu1, Hspa1l, Hspa1a, Ddx39b, ENSMUSG00000092219, Flot1, Mdc1, H2-T24, 2410017I17Rik, H2-T7, 2410137M14Rik, Gabbr1, Adgrf2, ENSMUSG00000089849, Nfkbie, Srf, Gnmt, Kif6, ENSMUSG00000117111, Lama1, Gm41611, Gm31645,
Gm50034, Heatr5b, Gpatch11, Gm37555, Gm49985, Pkdcc, ENSMUSG00000117486, Cul2, ENSMUSG00000117505, Rbbp8, Gm50069, Rmp24, Wdr33, Matr3, Gm50199, Cd14, Wdr55, Gm29994, Gm15334, A930012L18Rik, Tmed7, Csnk1g3, Zfp608, ENSMUSG00000118153, Chsy3,
Grpel2, 1500015A07Rik, Fbxo38, Spink10, Napg, St8sia3os, Sec11c, Ccbe1, Gm15958, Mex3c, Smad4, Ctif, Ier3ip1, ENSMUSG00000117732, Katnal2, Ark2c, 4930445N18Rik, Zfp407, Fbxo15, Gm50327, Ankrd13d, Gm21844, 4930481A15Rik, Efemp2, Snx32,
Map3k11, Pcnx3, Gm50315, Gm37376, Mrpl49, Sac3d1, Batf2, Catsperz, Fermt3, Macrod1, Tmem179b, Polr2g, Ttc9c, Psat1, Gm50277, Rfx3, Ranbp6, Ch25h, Gm26902, Gm50173, ENSMUSG00000087783, Hells, Cyp2c40, Cyp2c69, Ccnj,
4933411K16Rik, Loxl4, 4833438C02Rik, Dusp5, Sfxn4, ENSMUSG00000086670, Plxdc2, Bmi1, Enkur, Thnsl1, Psd4, Abca2, Camsap1, Surf2, Surf1, Spout1, Nup188, Dolk, Naif1, Lrsam1, Rpl12, Gm23546, Fbxw2, Psmd5, ENSMUSG00000083722,
Gm13470, Nmi, Gm13551, Gm13572, Klhl23, Ssb, Hat1, ENSMUSG00000100303, Ift70b, Mir130a, Cstpp1, ENSMUSG00000087018, Gm13780, Alkbh3os1, Pax6, Lin7c, Srp14, AV039307, Ttbk2, Ccndbp1, Serinc4, Frmd5, Trim69, Usp50, Gm52974,
Acoxl, Bcl2l11, Adra1d, Rrbp1, Thbd, Mafb, Tomm34, Wfdc2, Pltp, Slc12a5, Cse1l, Stau1, ENSMUSG00000083661, Gm11476, ENSMUSG00000085411, Gm14235, Gm14261, Hrh3, Gata5, Zfhx4, Fabp12, Cp, Hltf, Rpl22l1, ENSMUSG00000103827,
Acad9, Plk4, Gm22043, ENSMUSG00000105258, Platr4, Mgst2, Dclk1, Gm26671, Gm37037, Gm42476, Gm16000, Gm19439, ENSMUSG00000104333, Entrep3, S100a3, ENSMUSG00000105819, C2cd4d, Gm42743, Gm20628, H2bc18, ENSMUSG00000095701, ENSMUSG00000097299, ENSMUSG00000097539, Ankrd35, Gm43189,
Gm12400, Hao2, Wars2, Man1a2, Atp1a1, Gm24223, Cttnbp2nl, ENSMUSG00000106426, Gm43099, ENSMUSG00000105509, Rtca, Gm43569, Arln, 4933405D12Rik, Ostc, 4930579F01Rik, 0610031O16Rik, Gm43408, Bcl10, Ifi44l, Gipc2, ENSMUSG00000097293, Depdc1a, Sdcbp, ENSMUSG00000085027,
Cnr1, Slc35a1, Glipr2, Clta, Frmpd1, Nans, Klf4, Gng10, Susd1, E130308A19Rik, Mup-ps5, Mup-ps10, Zfp618, ENSMUSG00000110373, Zdhhc21, Psip1, Bnc2, Rps6, Mir31, Gm49890, Gm12609, Tek, Junos, Cyp2j6, 0610025J13Rik,
Ror1, Gm12797, Prkaa2, Tut4, Orc1, Prpf38a, Cc2d1b, Gm12743, Ttc39a, Ttc39aos1, Spata6, Foxd2, Foxd2os, Cyp4a12b, Scmh1, Ppie, ENSMUSG00000087307, Utp11, Mir698, Mtf1, Meaf6, Gm12932, Gm12941, Tmem35b, ENSMUSG00000087575,
1700003M07Rik, Tinagl1, Mecr, Tmem200b, Gm50475, Nudc, Dhdds, Stpg1, Gm23834, Hspg2, Eif4g3, Pla2g2e, Gm52956, ENSMUSG00000092909, ENSMUSG00000094359, Arhgef19, ENSMUSG00000085395, Zfp933, Pex14, Kif1b, ENSMUSG00000084807, H6pd, Ankrd65, Mxra8os, Tnfrsf4,
Dbf4, Slc25a40, Gm15611, Gm42675, Gm42660, Agap3, Chpf2, Gpn1, ENSMUSG00000107142, AI839979, Gm2420, ENSMUSG00000081618, Gm43377, Stim2, Klb, Gm42727, Gm42737, Gm34728, Csn3, Paqr3, Gm17092, Coq2, Dipk1a, Tmem119, Gm42797,
Kctd10, Ube3b, Oasl2, ENSMUSG00000081282, Fbxo21, ENSMUSG00000088085, Sds, Gm42930, Ift81, Mir8115, Rnf34, Gm43413, Gm15751, Gm43797, Hcar1, Cdk2ap1, Ncor2, Sfswap, ENSMUSG00000104873, Nupr2, Gm43481, Rfc2, Abhd11os, Gm16061, Alkbh4,
Gm43012, A430033K04Rik, Gm42424, Radil, Tnrc18, Zfp316, Ints15, Gm42501, Gm42504, Cyth3, ENSMUSG00000093856, Baiap2l1, Dmrt1i, Arpc1a, Gmfg-ps, Asb4, Asns, Capza2, Kcnd2, Ptprz1, Smo, Mkln1, Lrguk, Akr1b10, Zfp212,
Gm16630, Igf2bp3, Gm6559, Chn2, Ggct, Crhr2, Tmem150a, Mat2a, Particl, Gm17034, Dysf, Nat8f5, Nat8f6, A430078I02Rik, Aak1, 2610306M01Rik, Antxr1, Gm44414, Efcc1, Gm44210, Sec61a1, Gm44430, Gm43937, Mcm2, Gm44002,
ENSMUSG00000097693, 1810044D09Rik, Gm44044, Rybp, Setmar, Rad18, Mbd4, Ift122, Gm44103, Rasgef1a, Csgalnact2, Mug5, Mug1, Slc2a3, Gm45234, Atn1, Mansc1, Pik3c2g, Kcnj8, Bcat1, Sspn, Caprin2, Etfbkmt, Ttyh1, Rasl2-9,
Zscan22, Slc1a5, Mill2, Ccdc61, Vasp, ENSMUSG00000097266, Ercc1, Polr1g, Gm23099, Exoc3l2, Pvr, Kcnn4, Rabac1, Pou2f2, Gm45225, Cyp2a5, Map4k1, Eif3k, Gm44837, ENSMUSG00000108333, Ankrd27, Rgs9bp, Dpy19l3, Zfp507, E130304I02Rik,
AI987944, Zfp175, Klk1b22, ENSMUSG00000109198, Rcn3, Gm45669, Rps11, Slc6a21, Odad1, Gm45442, Sergef, Saal1, Zdhhc13, ENSMUSG00000108950, Adamts17, Gm34664, Gm44552, Gm44738, AU020206, Fanci, Rccd1, Rps17, Btbd1, ENSMUSG00000109383, Gab2,
Alg8, Gm45012, Gdpd5, Chrdl2, ENSMUSG00000109171, Trim3, Tpp1, Usp47, Rps15a, Gm45236, Vwa3a, Gm44661, Ubfd1, Ears2, Dctn5, Palb2, Nsmce1, Gm17136, Nfatc2ip, Apobr, Asphd1, AI467606, Zfp553, Gm44729, Zfp646,
Prss53, Prss36, Gm45205, Tial1, Gm44647, Plekha1, ENSMUSG00000086108, ENSMUSG00000110282, Mmp21, Inpp5a, Cracr2b, Ap2a2, Ifitm10, Cd81, Gm37364, Ccnd1, Retn, Sfrp1, Hgsnat, Pomk, Gm45255, Dctd, Neil3, ENSMUSG00000110289, Galnt7,
Klhl2, Gmip, Pbx4, Rpl18a, Plvap, Bst2, ENSMUSG00000110057, Gypa, Gm27048, Rnf150, 4921524J17Rik, 1700051O22Rik, Heatr3, ENSMUSG00000055968, Mir7071, Nkd1, Gm45764, Cx3cl1, Kifc3, Cmtm4, Cbfb, E2f4, ENSMUSG00000054069, Exosc6, Cfdp1,
Adat1, Gm22827, Gm45776, Mphosph6, ENSMUSG00000074065, 6430548M08Rik, Gm17786, Slc7a5, ENSMUSG00000074052, Tubb3, Gm24459, Tsnax, Nrp1, Mir1903, Gm32856, Gm10722, Cep126, Mtmr2, Fut4, Cep295, Zfp846, AB124611, Ets1, Msantd2, Gramd1b,
Trim29, Mcam, Gm47234, Mpzl3, Gm48840, Tagln, Rexo2, Pih1d2, Nkapd1, Ppp2r1b, Arid3b, Cln6, Calml4, Plekho2, Rab8b, Aqp9, Gm19353, Ccpg1, Pierce2, Myo5a, Tmed3, Gm22717, Gm37805, Trpc1, Gk5

Transcription factor: Rxra (retinoid X receptor alpha)
